Compound: RH 1
Species: Homo sapiens
Database: DSigDB
Evidence: PubChem bioassay activity

Targets (17):
- NCOA1 (nuclear receptor coactivator 1)
- ATXN2 (ataxin 2): Potency 2.6679 uM
- NFE2L2 (NFE2 like bZIP transcription factor 2): Potency 0.5174 uM; Potency 1.636 uM
- SMAD3 (SMAD family member 3): Potency 0.1032 uM; Potency 0.3162 uM
- OPRM1 (opioid receptor mu 1)
- IL1B (interleukin 1 beta)
- NR2E3 (nuclear receptor subfamily 2 group E member 3)
- MITF (melanocyte inducing transcription factor)
- CFTR (CF transmembrane conductance regulator)
- DRD3 (dopamine receptor D3)
- TNFRSF10B (TNF receptor superfamily member 10b)
- PAX8 (paired box 8): AC50_uM 0.26 uM
- NCOA3 (nuclear receptor coactivator 3)
- TDP1 (tyrosyl-DNA phosphodiesterase 1): Potency 0.0259 uM; Potency 0.0291 uM
- OPRD1 (opioid receptor delta 1)
- SENP8 (SUMO peptidase family member, NEDD8 specific)
- EPAS1 (endothelial PAS domain protein 1)
